# Charcot-Marie-Tooth disease axonal type 2T

Organism: Caenorhabditis elegans
Source: Alliance of Genome Resources disease annotations
Evidence codes: IEA electronic annotation

A Charcot-Marie-Tooth disease type 2 that has material basis in homozygous or compound heterozygous mutation in the MME gene on chromosome 3q25.

Associated genes (1):
- nep-2 (Neprilysin-2): implicated via orthology, IEA based on MME (Hsa)

Identifier: DOID:0110160
Synonyms: AR-CMT2T; Charcot-Marie-Tooth disease, axonal, autosomal recessive, type 2T; CHARCOT-MARIE-TOOTH DISEASE TYPE 2T; CHARCOT-MARIE-TOOTH NEUROPATHY, TYPE 2T; CMT2T; MME-RELATED AUTOSOMAL DOMINANT CHARCOT MARIE TOOTH DISEASE TYPE 2
Parent terms: is a Charcot-Marie-Tooth disease type 2; is a autosomal dominant disease; is a autosomal recessive disease
